# HP_AMELOGENESIS_IMPERFECTA

Organism: Homo sapiens
Source: MSigDB 2026.2.Hs, Human Phenotype Ontology

Amelogenesis imperfecta. A developmental dysplasia of the dental enamel. [https://orcid.org/0000-0002-9338-3017, PMID:18499550]

Members (34):
- LTBP3 (latent transforming growth factor beta binding protein 3)
- SP6 (Sp6 transcription factor)
- AMTN (amelotin)
- CLDN19 (claudin 19)
- SATB1 (SATB homeobox 1)
- RELT (RELT TNF receptor)
- SLC13A5 (solute carrier family 13 member 5)
- TMEM165 (transmembrane protein 165)
- DLX3 (distal-less homeobox 3)
- SACK1H (scaffolding CK1 anchoring protein H)
- DNAJC21 (DnaJ heat shock protein family (Hsp40) member C21)
- ODAPH (odontogenesis associated phosphoprotein)
- LAMA3 (laminin subunit alpha 3)
- LAMB3 (laminin subunit beta 3)
- ORAI1 (ORAI calcium release-activated calcium modulator 1)
- KLK4 (kallikrein related peptidase 4)
- FAM20A (FAM20A golgi associated secretory pathway pseudokinase)
- STIM1 (stromal interaction molecule 1)
- SLC24A4 (solute carrier family 24 member 4)
- PEX1 (peroxisomal biogenesis factor 1)
- PTBP1 (polypyrimidine tract binding protein 1)
- PEX6 (peroxisomal biogenesis factor 6)
- ENAM (enamelin)
- AMBN (ameloblastin)
- MMP20 (matrix metallopeptidase 20)
- ROGDI (rogdi atypical leucine zipper)
- SMARCD2 (SWI/SNF related BAF chromatin remodeling complex subunit D2)
- GPR68 (G protein-coupled receptor 68)
- CNNM4 (cyclin and CBS domain divalent metal cation transport mediator 4)
- AMELX (amelogenin X-linked)
- CLDN16 (claudin 16)
- SLC10A7 (solute carrier family 10 member 7)
- ITGB6 (integrin subunit beta 6)
- WDR72 (WD repeat domain 72)

Exact source: HP:0000705
